GO term: ADP transmembrane transporter activity
Species: Rattus norvegicus
Database: Gene Ontology annotations
Description: Enables the transfer of ADP, adenosine diphosphate, from one side of a membrane to the other.
Identifier: GO:0015217
Parent terms: is a adenine nucleotide transmembrane transporter activity; is a purine ribonucleotide transmembrane transporter activity
Child terms with annotated genes: ATP:ADP antiporter activity (6); ADP:phosphate antiporter activity (3)
Aspect: molecular function
Evidence codes: IEA electronic annotation; ISO sequence orthology; ISS sequence or structural similarity

Genes annotated directly (5):
- Slc17a9 (solute carrier family 17 member 9): enables, ISO
- Slc25a17 (solute carrier family 25 member 17): enables, IEA; ISO
- Slc25a4 (solute carrier family 25 member 4): enables, ISS; ISO
- Slc25a41 (solute carrier family 25, member 41): enables, ISS; ISO
- Slc25a42 (solute carrier family 25, member 42): enables, ISS; ISO

Further genes annotated to more specific terms (6):
- Slc35b1 (solute carrier family 35, member B1)
- Slc25a23 (solute carrier family 25 member 23)
- Slc25a24 (solute carrier family 25 member 24)
- Slc25a5 (solute carrier family 25 member 5)
- Slc25a31 (solute carrier family 25 member 31)
- Slc25a5l1 (solute carrier family 25 member 5 like 1)
